cold-stress iModulon
Sulfolobus acidocaldarius DSM 639, iModulonDB, dataset modulome

Category: Stress Response
Method: independent component analysis of an RNA expression compendium
Expression variance explained: 2.22%

Member genes:
- Saci_0517 (SACI_RS02480): hypothetical protein
- SACI_RS11570: putative integrase [Function unknown]
- Saci_1709 (SACI_RS11700): TRASH domain-containing protein [Function unknown]
- Saci_1947 (SACI_RS09400): hypothetical protein
- SACI_RS11990: type II toxin-antitoxin system VapC family toxin
- glpF (SACI_RS09835): aquaporin [Carbohydrate transport and metabolism]
- Saci_2035 (SACI_RS09840): DUF917 domain-containing protein [Function unknown]
- Saci_2040 (SACI_RS09865): Lrp/AsnC family transcriptional regulator [Transcription]
- Saci_2046 (SACI_RS09895): HD domain-containing protein [Defense mechanisms]
- Saci_2047 (SACI_RS09900): hypothetical protein
- Saci_2048 (SACI_RS09905): hypothetical protein [Defense mechanisms]
- Saci_2049 (SACI_RS09910): CRISPR-associated RAMP protein [Defense mechanisms]
- SACI_RS09915: CRISPR-associated RAMP protein [Defense mechanisms]
- Saci_2052 (SACI_RS09920): hypothetical protein
- hudA (SACI_RS09935): UbiD family decarboxylase [Coenzyme transport and metabolism]
- Saci_2056 (SACI_RS09940): cyclase family protein [Secondary metabolites biosynthesis, transport, and catabolism]
- Saci_2061 (SACI_RS09965): helix-turn-helix domain-containing protein [Function unknown]
- acsA_4 (SACI_RS09970): acetyl-CoA synthetase [Lipid transport and metabolism]
- caiD (SACI_RS09975): enoyl-CoA hydratase/isomerase family protein [Lipid transport and metabolism]
- cdhA_4 (SACI_RS09980): xanthine dehydrogenase family protein molybdopterin-binding subunit [Energy production and conversion]
- Saci_2066 (SACI_RS09990): hypothetical protein
- Saci_2067 (SACI_RS09995): hemerythrin domain-containing protein [Function unknown]
- Saci_2068 (SACI_RS10000): DUF2249 domain-containing protein [Function unknown]
- Saci_2069 (SACI_RS10005): metal-sulfur cluster assembly factor [Function unknown]
- Saci_2070 (SACI_RS10010): hypothetical protein
- Saci_2073 (SACI_RS10020): MFS transporter [Carbohydrate transport and metabolism]
- Saci_2074 (SACI_RS10025): HD domain-containing protein [Function unknown]
- Saci_2075 (SACI_RS10030): hypothetical protein
- ydjE_3 (SACI_RS10035): MFS transporter [Function unknown]
- SACI_RS11960: hypothetical protein
- Saci_2077 (SACI_RS10040): hypothetical protein
- Saci_2078 (SACI_RS10045): hypothetical protein
- Saci_2080 (SACI_RS10055): type II toxin-antitoxin system VapC family toxin [Function unknown]
- cyp119 (SACI_RS10060): cytochrome P450 [Energy production and conversion]
- Saci_2082 (SACI_RS10065): DUF973 family protein [Function unknown]
- yecD (SACI_RS10070): cysteine hydrolase [Secondary metabolites biosynthesis, transport, and catabolism]
- ribZ_2 (SACI_RS10075): MFS transporter [Carbohydrate transport and metabolism]
- soxL (SACI_RS11755): hypothetical protein
